Gene list: JPH1
Species: Homo sapiens
Database: Harmonizome dataset Pathway Commons Protein-Protein Interactions
Description: junctophilin 1. Junctional complexes between the plasma membrane and endoplasmic/sarcoplasmic reticulum are a common feature of all excitable cell types and mediate cross talk between cell surface and intracellular ion channels. The protein encoded by this gene is a component of junctional complexes and is composed of a C-terminal hydrophobic segment spanning the endoplasmic/sarcoplasmic reticulum membrane and a remaining cytoplasmic domain that shows specific affinity for the plasma membrane. This gene is a member of the junctophilin gene family. [provided by RefSeq, Jul 2008] (NCBI Entrez Gene Database, 56704)
Link: http://www.ncbi.nlm.nih.gov/gene/56704
Set type: interacting protein
Association: protein-protein associations from low-throughput or high-throughput protein-protein interaction data
Measurement: association by data aggregation

Genes (14):
AGL, CHEK2, ELAVL1, IL36RN, KRT10, PAEP, SMAD3, SRY, STK38, TP63, TP73, TTN, UACA, UBC
